Lypmhoma_Leval07_644genes
Homo sapiens, GeneSigDB

Table S1. Top 2.5% most varying probe sets

Tissue: Lymphoma
Study organism: Human
Platform: affy_U133Plus2
Source paper: PMID 17284527, TableS11

Genes (526):
SCARA5, PDGFD, LRRC15, POLR2J2, TMT1B, IGF1, SNX20, FAM107B, TECPR1, P2RY12, ADAMTS2, S100A12, TNFRSF8, CR2, RP13-228J13.6, PDE7B, CCSER2, DLEU2, FPR3, PDPN, AE000660.1, CRNDE, ATP1B1, COMP, PIK3C2A,
ATP8A1, RDH10, SLC40A1, TDRD6, LIPG, AE000660.5, DYRK2, SMIM43, SPP1, CD36, RBM47, VANGL2, MED13L, LPL, COBLL1, FCRL5, UCHL1, ELAPOR1, PTPRN2, CRACDL, POU2AF3, MYO1B, CCR10, HPGDS, ADCY1,
ACKR3, SATB1, SERPINA3, PLIN1, CCL26, KCNJ2, PCDHAC2, IGKV1D-8, ERLIN1, RPS4Y1, PTGS2, KDM4C, SIK3, RP11-511P7.2, SULT1C2, IL18R1, ZBED2, EFEMP1, SAMHD1, WSB1, SESN3, SIRPB1, FCF1, ATRX, CCN2,
ALOX15B, CLIC6, CD209, BEX2, TANC2, ADGRG2, BEND4, POSTN, AXL, CD226, CYP26A1, XKR4, MCTP1, TNFRSF11B, ZCCHC7, DAAM1, ARHGEF7, FAM169A, TCL1A, PEG10, CELF2, SCYL2, CHST11, H2AC8, AC011357.1,
MS4A1, FCGR1A, CCL24, BTG1, MME, ME1, TXNDC11, CD5L, CCL17, CHGB, CEMIP, ABTB3, SSH2, HOXA10, VPREB3, ASPN, AC024270.1, ETV6, PGM2L1, GLMN, TRAF3IP3, SLC1A1, ETNK1, ITIH3, TMEM163,
MAML2, PTGIS, IL1R2, NFASC, ABCA6, ALPK2, GSTT1, MLF1, EPB41, FOSB, THBS1, RP11-368J21.2, WWOX, AL928742.12, MMP12, DEFA3, NTRK2, FAM30A, ANKS1B, TRAV13-1, TEKT4, FGFBP2, AHSA2P, RBPMS, SRPX,
SOWAHC, CD163, AKR1C3, SPRED1, RP11-1280I22.1, CD69, HNRNPU, SLC16A14, ARMH1, AC104699.1, AC068587.3, RAB2A, PERP, RSAD2, CLEC4G, ICOS, ARID5B, CDK17, GM2A, FCRL2, CHRDL1, IFIT2, PLXDC1, ASCL1, RNF144B,
ZNF609, ADD2, AC008268.3, FCRLA, ANKRD55, FCER2, SFRP2, IFIT1, COCH, NPTN, RGS4, CP, GPR174, ZBP1, RAB27B, DCN, NELL2, SFRP4, ANKRD20A1, CHIT1, LRRK1, CCL13, HCAR3, LAIR2, TMEM150C,
MLC1, FRMD3, HOMER2, SELE, MAL, MT1M, TRMT13, TENT5C, AQP9, PLCL1, IL18RAP, RP11-731F5.1, PDE4B, COPA, SERINC4, KLRC1, CYP27B1, POLQ, CTNNA1, CPD, CORO2A, PILRA, TNFSF11, BANK1, NUCKS1,
IGFL2, XCL1, IL13RA2, FYB1, IL1B, SCARA3, TLR8, PLEKHA5, UBE2H, CXCL11, CPA5, RBM14, SPIN4, ANKRD36B, OSBPL6, TNFRSF17, CDK5R1, HINT3, CD160, GPR84, SERPINE2, GPRIN3, STEAP1, CYB5R2, FBLN1,
GPR137B, PDE4D, NMU, CD1E, IGLV3-25, QPCT, GREM1, LIF, LAMP5, SGPP2, TNFSF8, TRAV12-1, APOL4, TPRG1, HLA-DRB4, CLC, HLA-DQB1, ORM1, CES1, IGF2, BIK, GPNMB, HPS3, SCN3A, ETV1,
MFAP5, NTS, RP11-173C20.2, MPO, CCND2, CHN2, VNN1, COL4A3, PTCH1, CCL22, MATN2, USP9Y, AICDA, ID4, JMJD1C, H2BC8, TXK, CLEC7A, NIBAN3, FAIM2, DSP, PLOD2, MAF, PDCD1LG2, KDM5D,
ACOD1, PGBD5, ARL17A, SCML4, RAI2, LDLRAD4, MARCHF1, ESYT2, H2BC10, TNFAIP6, CPA3, AC131025.8, FGF7, STRBP, IGF2BP3, HTRA4, PLA2G2A, DPP4, IL1RN, KLHL14, TBC1D8, LHFPL6, NT5DC4, TMEM131L, CA2,
IL12RB2, PIAS1, COL1A1, CDC42SE2, HSF5, SOX8, CASP5, LRRC8D, CBLB, MS4A7, ATXN1, RGS13, MMP1, NLRP2, CA8, H3C12, B4GALT5, AFF3, FABP4, IFI44L, RASSF6, VCAN, SEPTIN9, DNAJC3, FZD3,
PSPH, EPB41L3, LBP, ADH1B, CALHM6, STEAP4, BCL2L14, TFRC, FOS, KCNK1, CILP, HOXA1, EIF1AY, FPR2, PRAME, IL21, FGFR2, EPAS1, BBS12, IL6, DMD, BACH2, C5orf34, CYP1B1, IL6ST,
KCNE4, XIST, BHLHE41, KCNN3, IKZF1, PTPN12, TAF9B, SPINK2, SIGLEC1, NOVA1, GBP1, MBNL1, ADAM12, MALAT1, PELI1, TXLNGY, CLEC4M, FOXP2, MYBL1, FCAMR, CD84, GNA13, ANKRD22, SH2D1B, IGKJ5,
RNF157, AMFR, FNIP1, MCTP2, TTN, PARM1, MAD1L1, SLC39A8, B3GNT5, DHX9, FCGR3B, ERAP2, PIK3AP1, LYVE1, FOXO1, RP11-508M1.3, VSIG4, GNA14, CCL20, RP11-1198D22.1, KLRD1, S100B, SMC3, SLC1A2, DPT,
CD200, CD22, JAK2, CCDC74A, TWIST1, PDK4, SYCP2, SMAD4, RORA, PITPNC1, CENPV, PTPN13, LRRK2, PIP5K1B, CYTH1, HLA-DQA1, GBP4, EIF4G3, EGFL6, DDX3Y, HAS2, GSDME, S100A8, SATB2, FMO2,
PUDP, IGSF3, NRN1, CD1B, RADX, E2F7, TSHZ2, TCIM, PMCH, KLF4, NEAT1, FLT4, KLRB1, CTNND2, ACSL4, PNOC, AC010889.1, SCD, RP1-290I10.6, TMSB15A, AE000659.2, IGHD, OSMR, APOD, BCL11B,
SDC1, TRAV12-2, MSI2, ABCB1, ELL2, CRLF3, GTSF1, EML4, RCAN2, LYZ, CCL8, LEF1, FGF13, HS3ST2, F13A1, PPM1L, SLC47A1, DNASE1L3, TPR, IGLV9-49, GNG4, TNC, HLA-DPB2, POMZP3, PRSS21,
MIR147B, GALNT14, GLDN, KANSL1, FNDC1, TP63, FBN2, MEST, RP11-119D9.1, ADGRE1, NAMPT, SPAG4, MACROD2, AL391319.1, CD96, SUCNR1, LTF, CDO1, RHEX, CCR2, IRAK3, NFIB, EPHB1, AE000661.11, EFNA5,
RETREG1
